Organism: Homo sapiens
Source: DGIdb

Targets (11):
- ALDH1A1 (aldehyde dehydrogenase 1 family member A1): DTC
- AR (androgen receptor): DTC
- ATG4B (autophagy related 4B cysteine peptidase): DTC
- BAZ2B (bromodomain adjacent to zinc finger domain 2B): DTC
- GMNN (geminin DNA replication inhibitor): DTC
- HMGB1 (high mobility group box 1): inhibitor; ChEMBL
- HSP90AA1 (heat shock protein 90 alpha family class A member 1): DTC
- KDM4A (lysine demethylase 4A): DTC
- PLA2G1B (phospholipase A2 group IB): DTC
- PPARD (peroxisome proliferator activated receptor delta): DTC
- TARDBP (TAR DNA binding protein): DTC

Compound: BIFONAZOLE
